Organism: Xenopus laevis
Source: Gene Ontology annotations
Aspect: molecular function
Evidence codes: IEA electronic annotation

Genes annotated directly (2):
- gamt.L: enables, IEA
- gamt.S: enables, IEA

GO term: guanidinoacetate N-methyltransferase activity
Catalysis of the reaction: S-adenosyl-L-methionine + guanidinoacetate = S-adenosyl-L-homocysteine + creatine + H+.
Identifier: GO:0030731
Parent terms: is a S-adenosylmethionine-dependent methyltransferase activity
